Fanconi anemia complementation group E
Xenopus tropicalis, Alliance of Genome Resources disease annotations

A Fanconi anemia that has material basis in homozygous mutation in the FANCE gene on chromosome 6p22-p21.

Identifier: DOID:0111084
Synonyms: FACE; FANCE; FANCE-RELATED CONDITION
Parent terms: is a autosomal recessive disease; is a Fanconi anemia
Evidence codes: IEA electronic annotation

Associated genes (1):
- fance (FA complementation group E): implicated via orthology, IEA based on FANCE (Hsa)
